nucleotide binding
Homo sapiens, Harmonizome dataset GO Molecular Function Annotations 2015

Interacting selectively and non-covalently with a nucleotide, any compound consisting of a nucleoside that is esterified with (ortho)phosphate or an oligophosphate at any hydroxyl group on the ribose or deoxyribose. (Gene Ontology, GO_0000166)

Link: http://amigo.geneontology.org/amigo/term/GO:0000166
Set type: molecular function

Genes (2227):
MAPK12, NAV2, CHKB, PRKCZ, CDK14, RBMXL2, NIM1K, CHD2, CPSF7, UCKL1, NME1, PHKG2, PIK3C2B, ATP13A2, GBP3, CKM, SLC27A4, SPG7, RNPC3, VPS4A, RHOA, MKNK2, PRKAR2B, HSPA8, RAB35,
MUSK, MAGI3, MAPK11, MCM3, ZNG1B, ACAD9, DIRAS2, UBE2M, CPS1, AK2, ATP10A, ABCC5, SCYL1, RAP2C, FMO5, RNASEL, PI4K2B, PRKAG2, TAP2, KIF24, RBM15B, GTPBP4, ACAD8, BCR, GLUD2,
BRSK2, CDC42BPA, MAPK14, MELK, GNAO1, CAMK4, MAP3K5, PSTK, NME8, ITK, DUS2, KCNJ1, RBM17, SRSF6, MTHFD1, CARNS1, PFKP, DDX24, IGF1R, TESK1, LTB4R, NT5C1A, GART, RAB40B, FHIT,
ADCY6, MYO5B, GFM1, KARS1, IDNK, TEK, DICER1, GCLC, LATS2, GRPEL2, RBM43, ACSM5, UBE2Q2, PDS5B, NME6, PPIP5K1, FOXRED2, LDHB, FIGNL2, DDX52, GUCY1A2, NLRP12, FES, GIMAP8, EGFR,
AARS1, MYO19, PCCA, STK39, IDH1, RAB12, EPHA4, NEK8, GPN2, RAB33A, RABL3, FAM114A2, MYO1E, PRKAA1, DNAH12, CNGA2, NME3, SMARCA4, MAP3K10, RASEF, TUBA1B, MSH3, TLK1, RAB37, RIT1,
DNAJA2, KIF4B, RAB6C, SLC27A3, ERN2, FBH1, MSH5, MYO10, SRSF12, RAN, ABCB11, D2HGDH, TUBG2, ATP1A3, MFN2, MINK1, MCM6, ATP8B4, SMARCA5, NXF5, PDE3A, EPB42, ZBTB38, ORC5, REM1,
ERAS, NUDT2, UCK1, ATP8B2, AK7, DDX60L, TIE1, CREG2, EPHA1, DYNC2H1, RBFOX1, GET3, RDM1, CSNK2A1, CELF5, ETFDH, TRA2B, HS3ST5, NT5M, LONP1, CSNK1A1L, MTHFSD, CAMKV, CAMK2B, PIP5K1C,
SNRNP200, GPN1, CCT8, ATL2, ADCY7, MTIF2, NRBP1, NLRC3, MAPK15, RAD51D, AASDH, MYO9A, FGR, KDR, MYO18B, UPF3B, G6PD, INO80, ENTPD8, RBM45, TRIB2, DAZ2, CILK1, STK25, UBA6,
SART3, RTCB, EP400, HSPE1, RHOBTB3, BMPR2, MKKS, CNGA4, AARS2, ELAVL2, KIF2B, RAB32, DNM1, DGKZ, XRCC5, PLK2, ZBTB33, HIBADH, PDPK1, ATP8B3, ADCY4, DYRK3, STK16, TIAL1, TOR3A,
KIF9, NCBP3, NOX1, CMPK1, DTYMK, CSNK2A3, GTPBP6, CLCN5, RRAGC, ACTA2, CDK9, CHD5, TAOK2, RRM1, PUF60, DNM3, SEPHS2, PKN2, MYO1A, TTF2, RAC2, SRPK3, FIGN, UBA7, CDK18,
RBM4B, PDGFRB, NUBP2, DHX16, CHD9, APRT, CPLANE2, SUCLG1, CELF6, HCN2, NMRK1, HIPK3, MOV10, DAPK2, GNAS, UBA2, AIFM3, ABL2, RARS1, RAB31, TNK2, GPN3, GIMAP4, ARL16, PIK3C2A,
GNL1, MICAL3, SLFN11, SLFN5, ABCA1, OBSCN, BUB1, HELLS, VCP, DHX32, PDE6H, MYO18A, PKMYT1, KIF1B, RBMX, CAMK2G, ATP1A2, RBM26, RRP7A, DHX37, TRIP13, UBE2G1, RAC3, RIOK2, DARS2,
GRHPR, KIF26B, CELF4, MCCC2, PDK3, STK35, HARS1, GUCY1A1, EEF2, MAP2K5, TWF1, TRIB3, RAB40C, TIMM44, MX2, NIN, DIRAS3, TBCK, EIF4A2, RAB8B, RABL2B, ANXA6, ZCRB1, SLFN14, RPL23A,
EPHA2, CDK8, ALDH9A1, ZNF638, SYN3, RASL11A, EWSR1, PSMC1, RBMY1E, MAP3K19, SUCLG2, STYK1, TUBA1A, PRKCG, ADCK2, GARS1, DAZ3, RAB42, SLC27A5, RBPMS2, SF3B6, PPIE, MAP2K1, ELAVL3, ACADVL,
STK33, CDK12, NDUFS2, GBP5, HSPA4L, SRSF2, RAC1, RBFOX3, KIT, MOV10L1, CLCN3, TDRD10, TOR4A, TESK2, SMC5, VRK3, HPRT1, CHD4, SMC4, GMDS, TYW1, TINAG, SREK1, HELZ2, CYBB,
RPS6KA4, RIPK3, CDC42BPB, ACACA, ACACB, DNAH14, DNAH10, REM2, RAB19, PRKCI, CTBP1, NXF3, PRKD2, PDE6C, MYH15, DNAJA4, TRPM7, CPEB1, EIF2B2, SAFB, ARL5C, SQLE, NME5, ATP12A, HADHA,
MAST3, ARF4, CSF1R, CDC42BPG, LIMK1, PRKAR1B, KCNH1, PTK2B, PABPC5, BDH2, GSPT2, NUBP1, KCNJ11, CRYM, GIMAP2, PRKAA2, DHFR2, STK38, SETD1A, HSPA2, NLRP1, ARL14, P2RX6, DGKG, GRK5,
SNRNP35, PPIL4, YES1, CAMKK1, DDX56, BRAP, GSS, PIK3C2G, DNAH7, ABCF2, RENBP, MYH9, PABPN1, EPHA5, BLK, ACSL1, FANCM, FIGNL1, TDRD9, SIK2, KIF23, TAOK3, GNAI1, HIPK4, TUBB2B,
PRKG1, ATP6V1B1, DAPK3, ACSS3, TUBB3, PAK5, CARS2, AHCY, CREG1, RHOT2, RASL10A, ROS1, PDE4B, ACVR2B, PABPC4, ABCD3, ACSS1, KIF13A, CPSF6, ATR, RAB40AL, RAB38, AK8, RND2, GUCY2F,
YARS1, TRNT1, PAN3, ADCY1, CCT8L2, DRC11, FPGT, TUBA1C, KIF1A, HNRNPH2, CYB5R3, TKFC, MARS1, YTHDC2, ACTR1A, MAP3K2, ABCA2, ARF5, ABCD2, HADHB, MECP2, RHOD, CDK17, HBS1L, FMO2,
ATAD1, NPR1, RAB39B, FLT1, EHD2, NPR2, HSP90AA1, RAB17, TSSK2, DCLK1, DUOX1, DMPK, SYNJ2, GBP7, RIMKLB, CHD1L, DRG2, NLRP11, DHX40, SEPTIN9, RAD51B, AGK, RCAN2, KIF21B, PTBP1,
GNAZ, NME9, ABCB9, MTG2, ATP8A2, PRKG2, UBE2D1, EPHB3, HYOU1, ACIN1, NOS3, RAB30, KATNAL2, DHX33, SRC, BMPR1A, NMRK2, ATAD3B, FKBP4, LRRK1, GTPBP1, NEK3, RBM6, RBMXL3, TUBB8,
SMC3, FYN, RUVBL2, NOLC1, RIPK2, LIG3, STK40, DDX51, ATP2B1, PIK3C3, PTBP2, MX1, ADCY5, ABCC8, NTPCR, PSKH1, ACTR2, ACSM4, PMS2, ACTG2, PGD, DGKD, ATP7A, HNRNPA1L2, TREX1,
TK1, CCT6A, WARS2, HCN4, ENTPD1, PAPOLA, RAD51, RBMS3, ROCK2, SRL, TOP2A, ESRP2, RERGL, IRGM, APAF1, HNRNPH3, MAST1, DYNC1LI1, IDH2, COASY, AKT3, ME2, TRPV4, RRAGA, CDK6,
ORC4, ATP5F1A, CLK1, BUB1B, RNPS1, RAB21, SCN8A, EIF3B, P2RX3, MATR3, SRSF3, POPDC1, AFG1L, NVL, DNAH8, GLYCTK, VRK2, TRPM6, PTK2, GNAT1, RAB28, CLK4, PHKG1, EHD1, SYNCRIP,
VDAC2, STRADB, SEPTIN14, RAB7A, ADCY10, PDE4A, RASL12, TUBA3E, ACADM, CAD, ULK2, ERCC3, KIF3A, GTPBP8, NUCLEOLIN, CPEB2, DDX39B, MDN1, KDM1A, LIMK2, RIGI, ATP2B4, CHKA, TARS3, GRK3,
THG1L, SETD1B, MBD1, DDX17, SRXN1, NEK11, ATP6V1B2, ABCC4, DNAH3, SPEN, HMGCR, DHRS3, EPHB6, RBM42, NTRK1, RPS6KA2, NEK5, MKI67, DHX29, MYO5C, MAP3K3, ORC1, RHOQ, ABCC3, R3HCC1,
RRAD, UBE2T, ARL10, SRSF1, HPGD, IDE, MOCS1, DNAH1, RAB41, RHOG, NRK, SLC22A5, RBM12B, AK3, DDX39A, HHAT, IMPDH1, PRKACG, NLRP2, MSI1, PABPC1L, CRYL1, EEF1A2, TRIB1, CASK,
GFM2, CSNK1D, MAP3K8, FGFR3, EIF4A1, TUBG1, PIKFYVE, TYK2, ME3, KSR1, OXSR1, RASD2, KIF15, ABCG8, ARL1, RBM28, NIF3L1, MIOX, FBP1, MICAL2, HTATSF1, EARS2, ASS1, POLR2D, STK11,
DNAH2, TUBA4A, RAD54L2, GNA14, MLH1, GUCY2D, ATP2A3, NEK9, ATP13A5, TK2, HAO1, CAMK1G, ACSM3, DSTYK, SDHA, HLTF, NKIRAS1, DALRD3, GNA13, SEPTIN11, ITM2C, CNGA3, DDX27, XDH, RAB7B,
NARS1, UBE2N, SMARCA2, LOC81691, MCCC1, NEK7, SLTM, CPEB4, DGKH, MYLK4, EIF2S3, PRKAG1, RAB43, MYO1F, MTREX, SYN1, RAPGEF3, DHODH, PSMC4, SMARCAD1, NOD1, ATP11C, UBE2E1, OAS1, ABCA7,
OAS3, STK24, RAD54B, TP53RK, MTHFD1L, MYEF2, PALM3, RUNX1, PDK2, GTPBP10, CLCN7, PYGL, RHOV, DDX28, SNRK, RAD17, RFC4, ADCY2, NLRP13, DECR1, AFG2A, RUNX3, ITPK1, SCAF4, ALDH18A1,
BMX, RYK, HNRNPA1, ARAF, SIRT4, COQ6, ARL8A, KIFC3, P2RX4, P2RX1, LYN, FARSB, HK3, LIG4, DAZAP1, PIP5KL1, RFC5, DXO, ACSL6, RALB, FICD, NLRP5, GK2, ABT1, ACADL,
RUVBL1, SBK2, ZNG1E, ATAD5, OPA1, RAB18, KIF21A, MAPK3, ABCC2, CGAS, STK32C, RAB27A, ABCA9, AURKB, ARL2, CNOT4, DNAH6, LRWD1, NDUFA10, UBE2J2, ACSL5, SRSF8, MYO1D, MARS2, PRKAG3,
ARL8B, HARS2, KIF13B, RAPGEF2, EIF5, XRCC3, ABCG1, HSPE1-MOB4, RBM44, PIP4K2B, DDX59, ATAD2B, IARS1, SUPV3L1, RBM38, TSSK4, EPHA8, ARL5A, CHEK2, DIRAS1, ABCD4, ACOX2, IDH3G, NME7, TOR2A,
RAB1A, VPS11, ATP2B2, PKN3, CSK, KIF18A, NT5C3B, TXK, VARS2, ATL1, MCM8, GFER, DMC1, KSR2, MYO5A, BMPR1B, NLRC4, UBE2I, MTO1, ARL13A, MYO1B, YME1L1, ERAL1, DDX11, RBM5,
RBM15, ACSL4, TNK1, RAB2A, SRCAP, ATP2A1, MAPK4, PLK1, PIM2, CRCP, PIK3R4, NMNAT1, ATP11B, TUBE1, DNAJC17, RBM12, VPS4B, SNRPB2, PAK1, UBA5, AK5, IP6K3, GUK1, PRPS1L1, DDX19B,
GPD1, ABCD1, CDK5, PPARGC1B, PINK1, CPEB3, KIF5A, PDE10A, MYO3A, RALY, NWD1, MYLK2, RBM47, PGS1, JAK2, HSD11B2, PRKCA, LMTK3, SRSF4, ARL4C, MVK, IGHMBP2, ME1, IVD, FRK,
GDPGP1, IDH3A, PMVK, POLDIP3, SRPK2, DHX30, SYNJ1, POMK, DUS3L, DGKB, ARL4D, RBM39, ILK, SBK1, ACLY, GRK7, PRP4K, TARS2, PHGDH, PARN, AK1, RPS6KA1, CIT, FLT3, RBMS1,
MYH13, ARF6, NADSYN1, MSH2, CDK19, HNRNPD, KIFC2, STK4, UBE2S, ATP2C1, TOR1B, PCCB, PRKCE, P2RX7, ABCA8, MYH4, ATP11A, DPH6, TRPV1, IGF2BP3, AIFM2, STK32A, UGDH, ATP13A4, ESRP1,
CDK2, GTF2F2, EXOSC10, TIA1, RBM18, G3BP1, ABCE1, UBE2D2, GEM, FUS, IRGC, HNRNPAB, QARS, EPHB1, ADSS1, RAB20, POLA1, NONO, TTL, RANBP17, PRPS2, ACTC1, EPHA10, PSKH2, MAP4K4,
MTG1, KIF7, RAB14, RUNX2, SEPTIN3, ACTB, MAP3K11, SLFN12, HNRNPC, GAL3ST3, RAB11A, ATP9A, RFC2, CDKL5, ATP13A1, KIF20B, RAB25, UBE2G2, WRN, NTRK2, RBPMS, RPS6KB1, HELQ, KTI12, SLC27A1,
EEF1A1, TUBD1, IRAK4, RHOT1, RPS6KB2, ABCC1, HSPA5, RAB13, PKM, KIF5C, GSK3B, NOL9, SKIC2, MSH6, CDK1, STK38L, RND1, MAK, ZBTB21, NARS2, NLRP3, RAP1B, ROR2, TRPM4, HELB,
DQX1, STING1, CAMK2D, RTKN, THRAP3, DDX42, RHOF, NEK6, ABCA10, HSPA14, RBM27, XRCC2, EHD3, GK5, CACNA1B, PRKX, TGM2, FASN, PSMC2, NOL8, CSNK1A1, NEK2, MYH2, NDOR1, ARHGEF5,
ARL4A, TRMU, TUBAL3, PAK6, ALPK1, SCAF8, KIF19, PAK4, ATP2B3, ATAD3A, MSI2, SEPTIN1, GRK4, ALPK3, NADK2, GNL2, NUGGC, CNGB3, PI4KA, PRKCQ, ARL11, AOX1, RAP1A, PDGFRA, TRANK1,
PAPSS2, GBP2, MSH4, AURKA, SEPTIN12, EIF4B, RPS6KA5, STK31, KIF14, ACSF3, MAP2K3, SEPTIN4, UBA3, EPHA3, NLRP8, TEP1, SAR1B, MBD2, LRGUK, ACVR2A, NPTN, RIMKLA, RAB34, RAD50, STK17A,
CFTR, IRAK1, RAB5B, ABCA13, TAOK1, INSRR, UPF3A, TRIO, ILF2, PFN2, LMTK2, NIFK, QDPR, SRSF5, RAB3B, CKMT2, TENT2, ATP5F1B, XYLB, PNKP, UBE2D3, RAB36, BRIP1, SIRT7, ERBB2,
UBE2J1, DHX58, RAB33B, HSPA4, PFKL, DHX57, FMO1, PRKD1, TSSK3, TPK1, PRKACA, PRKCB, ATP13A3, NUAK1, ACSBG2, NDUFA13, WNK1, SMC1A, MAP3K1, PAPOLG, TYRO3, DGKA, ARHGAP5, RIPK1, RPS6KA3,
NOA1, GALK2, MYH3, ATP6AP1, RBM20, ARL3, SPO11, CHD8, PIP5K1B, TRAP1, TYW1B, MYH11, STK3, ASNS, RBMX2, HSPA9, RPS6KA6, ABCG2, MRAS, EFTUD2, RBM24, MAPK8, GCK, ATP2A2, TNRC6A,
LATS1, DYRK1B, GNA15, PRKD3, ACSF2, GBP1, MAP3K21, PLK5, POLE, DDX20, CDK10, ACOX1, DCAF1, CENPE, TP53I3, EPHA7, ETNK1, RHOU, DDX23, DNAH5, RAB8A, NNT, DNM2, DDR1, MCM9,
SNRPA, FLAD1, POLQ, MAP3K12, DNM1L, BAZ1B, CCT2, UBE2H, PIK3CD, ASCC3, TNIK, HADH, HRAS, TUBB, UBE2E2, PBK, TWF2, UBE2E3, DHX36, SIRT1, TTBK2, SUCLA2, UBA1, CCT6B, PIP4K2C,
DCTPP1, CERK, DNMT1, SRPRB, PIK3CG, LMTK1, CDK15, RALA, CHST15, EIF3G, CRYZL1, CIITA, PFKFB3, NMUR2, U2AF1L4, FKBP1B, PAPSS1, TMEM63B, HSP90B1, ACAD10, CLCN6, SEPHS1, HSPA1L, AK6, MAPK10,
CDK16, AGPS, TTN, RRAGB, MAP3K9, HCN3, PC, IGF2BP2, ARL15, ACSM6, CELF2, NUDT16, PRKAR1A, NOX5, MFN1, HNRNPLL, MTOR, DHX15, PIF1, CELF1, LARS2, DDX3X, DNA2, GUCY2C, IFT22,
GPHN, CDC6, TBK1, ACTBL2, RAB22A, KIF18B, RRAGD, RBM33, HIPK2, PRKACB, SEPTIN6, CRY1, KIF27, CDC42, MKNK1, NT5C3A, NLK, TWNK, IKBKE, ULK1, SEPTIN5, RERG, SMC1B, RAB6A, POR,
MARK1, RBM34, PLK4, SAFB2, PSMC6, PAK3, GRPEL1, TGFBR2, CDKL3, VWA8, TNRC6C, ARFIP2, MCM2, RECQL5, ADH4, TSSK1B, HK1, RND3, ADCY3, HNRNPA0, ABCF3, CKB, RAB26, IRAK2, CMPK2,
ARF1, ERN1, GATB, AGAP3, ZAP70, SLFN13, NMNAT2, PABPC1, UBE2U, ENOX1, CHD1, FGFR4, GNL3L, IDH3B, ABCB5, MYO16, SRSF10, NEK10, TRIM23, NRAS, MAP2K2, ADSS2, ELAVL4, PPIP5K2, PFKM,
CNP, TUBB6, ACADS, KIF12, ROCK1, RAB4B, PKLR, MET, APLF, WNK2, NAT10, SLC27A2, SLIRP, UBE2O, PPARGC1A, ABCA5, TEX14, PRKAR2A, P2RY1, LRRK2, HNRNPA2B1, DYNC1LI2, P2RX5, ABCC6, BBS12,
HSPA12A, HSP90AB1, KIF4A, PSMC3, PFN1, ACSM1, KIF5B, R3HCC1L, ARL6, GNA12, HNRNPCL2, GK, RBMXL1, MAP4K1, RAB39A, PNPLA8, CSNK1G1, GTPBP2, SSB, PIM1, FARSA, CLPX, MDH1, G3BP2, ABCB4,
ACTR1B, AURKC, ASPDH, UBE2A, DUS1L, PAICS, TUFM, SRPRA, SPHK2, DDX10, NAGK, CNGB1, ATAD3C, AKT1, MOK, HNRNPA3, BRSK1, SIRT2, PANK1, COQ8A, CDK11B, BMP2K, RAB40A, DDX60, ITPA,
ABCB10, GNAT2, HSPA13, AAK1, PASK, HINT2, MAP3K20, RAB27B, SMARCA1, DYNC1H1, ABCA4, RASD1, CHTF18, CHD3, MCM5, LONP2, MYLK, SPAST, MCM7, SWAP70, FDXACB1, RARS2, KIAA0232, CLPB, ETNK2,
IPMK, AMHR2, MAP4K5, HSPD1, MMAA, ETFA, DDX53, CAMK1, PAK2, PIP4K2A, HUNK, AXL, RIOK3, PANK2, MAOB, XRCC6, TUBB2A, PARP1, MAPK1, PRKCD, ATRX, AFG3L2, PDIK1L, KHK, RABL2A,
RBM25, RBM8A, STK17B, PYGM, RAB10, IFIH1, TARS1, ENTPD3, DDX50, GLYR1, GALK1, BRAF, EIF2AK3, SF3B4, RBMS2, MAP3K7, N4BP2, GBP6, PDE1A, MRPL23, KIF11, RAB11B, TUBB4A, NXF1, NMNAT3,
ATM, WNK3, STK32B, MYO1G, NT5C2, U2AF2, DRG1, TUBB4B, MYH7, DGKK, MRPL39, GIMAP6, TAF1, AK9, MIEF1, IFT27, FMO3, INSR, CTPS2, EPRS1, GPD1L, ENPP1, DDX55, KATNAL1, ZRANB3,
PEBP1, FGFR1, SPAG1, VDAC3, AKT2, ZNG1A, RAP2A, JAK3, HSPA12B, CELF3, MTRR, DAO, SRR, GIMD1, RAD54L, DGKI, DDX43, PCK2, DNAH9, NOS1, EIF2AK2, RBM46, MAP4K3, SLC27A6, ERBB4,
RAB9A, ELAVL1, MAST4, GCH1, SNRNP70, ACVR1, RAB3A, LCK, DDR2, PRODH, LSG1, MYO1C, LARP7, GRK6, MTHFR, RAF1, ATP1A4, PTBP3, GLUD1, GAPDHS, MARK3, DCLK3, RHOJ, HDGF, MAP2K6,
VRK1, RAVER1, ACVR1C, UBE2Z, MLKL, PKN1, WHR1, SHPRH, WNK4, SMG1, IARS2, PABPC3, OLA1, KIF22, RAB2B, SMARCAL1, TYMS, SIRT5, GCDH, SMC2, MYH14, ABCG4, MASTL, PDE6G, RAB29,
ABCA6, REV3L, URGCP, RAB9B, HCK, IMPDH2, EPHB2, ROR1, DDX19A, NUAK2, UXS1, RAB4A, RIT2, ARL13B, ATP8A1, ATP2C2, AKAP17A, CDC34, ZNG1F, SORD, EHD4, MYO15A, TOP2B, HNRNPCL1, RBMY1B,
DAZ1, A1CF, UBE2R2, UBE2W, RECQL, UBE2D4, ATL3, DYRK2, CAMKK2, TRA2A, SIRT6, DNAJC27, RASL11B, MYO9B, RFK, ABCF1, MAST2, PRKCH, ADK, ABCA3, U2SURP, GUCY1B1, UPF1, MAPK7, ACTR3,
TPX2, ATP10B, ABCB6, LARP6, EIF2AK1, FAM20B, TEC, H6PD, NME4, NAXE, RAB3C, AGAP2, CHDH, DAPK1, ACADSB, ATP10D, RBM23, ATP4A, ABCC12, GAPDH, RALYL, PNCK, RBM7, RHEBL1, DAZ4,
ADCY9, TGFBR1, DDX5, HNRNPH1, WEE2, NEK1, SPR, RBM11, MYH1, PIP5K1A, RAB24, PIM3, SBK3, AKAP7, ARFRP1, EIF4H, ATP1A1, CCT5, BBS10, CHEK1, ALYREF, PRAG1, TMEM63A, ABCC10, PNPO,
TCP1, RABL6, SRSF11, HNRNPR, PCK1, DDX4, HLCS, MYH7B, DHFR, ATP9B, HCN1, RIOK1, GNL3, TTBK1, IKBKB, MBD3, SIK3, PKDCC, KCNT2, PRPS1, POLD1, SAMHD1, CCT4, DDX54, RHOC,
AIFM1, SMC6, RBM10, CBR4, DDX25, CCT7, RAB5A, GMPS, HIPK1, STK26, RAD51C, PDE4D, CTPS1, MAPKAPK2, ACSM2B, CSNK1G3, SCG5, FGFR2, PLK3, NLRP9, PSPC1, DCK, SARS1, MAP3K15, PDK4,
RASL10B, UBE2C, MTPAP, SPEG, DLD, GIMAP7, NLRP4, DNAH11, PANK3, GNAT3, KIF6, ENOX2, RBM3, GNAL, MMAB, IRGQ, CDK4, NRBP2, STKLD1, CDKL4, DND1, TRIT1, ACSBG1, FLT4, KALRN,
EIF2AK4, GRK2, GIMAP1, ABCA12, DDX41, SCYL3, DGKQ, MAP4K2, PFKFB4, NOS2, ULK4, PTK7, GTPBP3, PDE5A, IPPK, CIRBP, RBM19, MAPKAPK5, FMO4, NDUFV1, SIRT3, HNRNPL, PTK6, KIF3C, ITPKB,
ACSM2A, PARS2, CHST12, KIF16B, GSPT1, CNGA1, DCLK2, PDXK, ACTR3C, ITPKC, ACTR8, TAP1, KIFC1, LIG1, HSPA6, DHX38, HNRNPM, ABCC9, ALPK2, ST13, ATP7B, TARDBP, DHX9, KIF3B, MYO7A,
DPYD, QRSL1, LARS1, CSNK2A2, RAB15, MYO7B, RPS6KC1, ARHGAP35, RAVER2, MOCS3, SRSF7, GIMAP5, MARK2, TP53, SLFN12L, CDK3, RAB1B, MICAL1, TLK2, MAP3K6, KIF26A, UBE2F, RAP2B, IP6K2, NAXD,
MERTK, MAP2K4, KIF2C, NLRP10, ALK, ACTG1, SEPTIN10, CRY2, MAPK13, PTPA, NKIRAS2, EIF2B1, SCYL2, IRAK3, ITM2B, LTK, DNAJA3, CHFR, ANKK1, STARD9, MYH6, DARS1, PFKFB2, HFM1, SYN2,
MCMDC2, PFKFB1, DDX31, DDX18, ADCK1, ACTA1, GNAI3, KIF2A, TXNRD2, DDX21, NLRP14, DHCR24, ACVR1B, RHOH, TTK, FER, RBM4, DGUOK, BOLL, PDE11A, ITPKA, SRPK1, ENTPD2, SLFNL1, KCNJ8,
RTEL1, DYRK1A, RBM41, KIF17, SEPTIN7, PDK1, ALDH1A3, ULK3, ABCC11, PMS1, CLK3, RFC1, HK2, DDX3Y, SRP54, LDHD, POPDC2, DYRK4, ATAD2, KCNAB1, PSMC5, CNBD2, RHEB, PRTFDC1, PI4KB,
EIF4A3, NOD2, RBMY1D, PGK1, CHD6, MARF1, MAP3K14, ACAD11, UCK2, ARF3, RNGTT, DGKE, JAK1, PEX6, DDX47, NLRP7, TNRC6B, GATC, PIK3CA, DHX35, CLP1, ZBTB4, CDKL1, HNRNPF, NT5E,
PANK4, NCBP2, EFL1, GNA11, PIK3CB, P2RX2, UBE2Q1, NUBPL, RET, MAPKAPK3, ACSL3, UBE2L3, CDKL2, BTK, CYB5R4, ERCC6L, RTCA, TSSK6, NTRK3, HKDC1, STRADA, RRAS2, DCAKD, BCS1L, NSF,
SRMS, TRNAU1AP, ARL5B, GBP4, TUBB1, EEFSEC, PFAS, UHMK1, MAP3K13, DHX8, ACOX3, RPS6KL1, SAR1A, H1-7, HNRNPU, RBM22, CHD7, DUS4L, SEPTIN2, PDE2A, UBE2B, UBE2K, MVD, WARS1, SETX,
GNAQ, ABCB8, UBE2QL1, OASL, NEK4, NLRX1, IGF2BP1, HAO2, EPHB4, CLCN4, NELFE, RAB6B, TXNRD1, ABCB1, GMPPB, RP2, HINT3, FCSK, SGK2, CSTF2, RBKS, CTBP2, GNE, RBFOX2, PEAK1,
HSPH1, GSR, TAF15, MYH10, EPHA6, ACSS2, SEPTIN8, CDK20, KRAS, EIF5B, CRYZ, CCT3, RECQL4, NLRP6, NOX4, ARL9, RAB3D, SYK, VARS1, BMS1, MYH8, RPS24, PAPOLB, MCM4, CSNK1G2,
ATP5F1D, PEX1, CBR3, UGP2, MYLK3, GRSF1, DDX46, NLRC5, PXK, ACTR3B, HINT1, NAIP, SLK, MATK, ABCG5, ZRSR2, CHUK, BLM, UHRF1, NT5C, FASTK, RHOBTB2, DDX6, MAP2K7, PI4K2A,
RHOBTB1, TXNRD3, GRK1, NADK, SMCHD1, RBMY1A1, MAT2A, GSK3A, DDX1, CDC7, GAK, MAPK9, MLH3, AACS, DHX34, PGK2, ATP8B1, GAL3ST4, ERCC6, LEMD3, MAPK6, DDX49, KATNA1, SHPK, AGAP1,
MAT1A, DNAJA1, RHOB, DAZL, CAMK1D, KIF20A, CDK11A, SRSF9, FPGS, LANCL2, MARK4, KIF1C, IP6K1, FARS2, SGK1, SPHK1, TRMT2A, ERCC6L2, CUL9, SLC22A4, KDM1B, ACVRL1, ZNG1C, KIF25, CLK2,
RRAS, RAPGEF4, PPRC1, CSTF2T, GNAI2, TMEM250, MOS, WEE1, MYO6, RAB5C, CARS1, HNRNPDL, WRNIP1, ABCB7, OAS2, STK10, RAB23, MAP3K4, GLUL, TOR1A, ABL1, KMO, GUF1, TDRD12, P2RY4,
PABPN1L, BTAF1, ADCY8, MST1R, PRKDC, ACOT12, KCNJ10, CAT, TUT1, CDK7, AFG2B, ERBB3, SFPQ, BCKDK, ERCC2, ATP6V1A, MAGI1, YARS2, CDK13, CAMK2A, SARS2, MYO3B, RNF112, STK36, HASPIN,
PPOX, OPLAH
